Set: LINC02802
Species: Homo sapiens
Database: Enrichr library lncHUB lncRNA Co-Expression
Set type: genes whose expression correlates most with the named gene across public RNA-seq samples
Resource: https://amp.pharm.mssm.edu/lnchub/

Genes (100):
- ADAMTS2 (ADAM metallopeptidase with thrombospondin type 1 motif 2)
- ADAMTS5 (ADAM metallopeptidase with thrombospondin type 1 motif 5)
- AIF1 (allograft inflammatory factor 1)
- AP1M1 (adaptor related protein complex 1 subunit mu 1)
- AP2S1 (adaptor related protein complex 2 subunit sigma 1)
- ARL2 (ARF like GTPase 2)
- BMP1 (bone morphogenetic protein 1)
- C1QA (complement C1q A chain)
- C1QB (complement C1q B chain)
- C1QTNF2 (C1q and TNF related 2)
- CALHM2 (calcium homeostasis modulator family member 2)
- CAVIN3 (caveolae associated protein 3)
- CCM2 (CCM2 scaffold protein)
- CD14 (CD14 molecule)
- CD163L1 (CD163 molecule like 1)
- CD209 (CD209 molecule)
- CD248 (CD248 molecule)
- CDC26 (cell division cycle 26)
- CLEC3B (C-type lectin domain family 3 member B)
- CMKLR1 (chemerin chemokine-like receptor 1)
- CMKLR2 (chemerin chemokine-like receptor 2)
- CMTM3 (CKLF like MARVEL transmembrane domain containing 3)
- COL6A1 (collagen type VI alpha 1 chain)
- COL6A2 (collagen type VI alpha 2 chain)
- COLGALT1 (collagen beta(1-O)galactosyltransferase 1)
- COPZ2 (coat protein complex I subunit zeta 2)
- DAPK3 (death associated protein kinase 3)
- DNLZ (DNL-type zinc finger)
- EBF1 (EBF transcription factor 1)
- EMILIN2 (elastin microfibril interfacer 2)
- EMP3 (epithelial membrane protein 3 (MAM blood group))
- EXOSC7 (exosome component 7)
- FAM50A (family with sequence similarity 50 member A)
- FBN1 (fibrillin 1)
- FGF16 (fibroblast growth factor 16)
- FOLR2 (folate receptor beta)
- FSTL1 (follistatin like 1)
- GPATCH3 (G-patch domain containing 3)
- GPX8 (glutathione peroxidase 8 (putative))
- GRK5 (G protein-coupled receptor kinase 5)
- HAUS7 (HAUS augmin like complex subunit 7)
- HCFC1R1 (host cell factor C1 regulator 1)
- HIC1 (HIC ZBTB transcriptional repressor 1)
- HSPA12B (heat shock protein family A (Hsp70) member 12B)
- HTRA3 (HtrA serine peptidase 3)
- IFI27L2 (interferon alpha inducible protein 27 like 2)
- IKBIP (IKBKB interacting protein)
- INAFM1 (InaF motif containing 1)
- JMJD6 (jumonji domain containing 6, arginine demethylase and lysine hydroxylase)
- JOSD2 (Josephin domain containing 2)
- LGALS1 (galectin 1)
- LOXL1 (lysyl oxidase like 1)
- LSP1 (lymphocyte specific protein 1)
- LYVE1 (lymphatic vessel endothelial hyaluronan receptor 1)
- MAN1B1 (mannosidase alpha class 1B member 1)
- MAPK7 (mitogen-activated protein kinase 7)
- MEDAG (mesenteric estrogen dependent adipogenesis)
- METRNL (meteorin like, glial cell differentiation regulator)
- MFAP5 (microfibril associated protein 5)
- MMP14 (matrix metallopeptidase 14)
- MRPL28 (mitochondrial ribosomal protein L28)
- MS4A4A (membrane spanning 4-domains A4A)
- MSANTD3 (Myb/SANT DNA binding domain containing 3)
- NDUFAF2 (NADH:ubiquinone oxidoreductase complex assembly factor 2)
- NGF (nerve growth factor)
- P3H1 (prolyl 3-hydroxylase 1)
- P3H3 (prolyl 3-hydroxylase 3)
- PCOLCE (procollagen C-endopeptidase enhancer)
- PLA2G15 (phospholipase A2 group XV)
- PLAC9 (placenta associated 9)
- PLEKHO1 (pleckstrin homology domain containing O1)
- PLPP7 (phospholipid phosphatase 7 (inactive))
- PMFBP1 (polyamine modulated factor 1 binding protein 1)
- PSMB6 (proteasome 20S subunit beta 6)
- PSMG3 (proteasome assembly chaperone 3)
- PTX3 (pentraxin 3)
- RAB32 (RAB32, member RAS oncogene family)
- RAB3IL1 (RAB3A interacting protein like 1)
- RABAC1 (Rab acceptor 1)
- RCN3 (reticulocalbin 3)
- S1PR2 (sphingosine-1-phosphate receptor 2)
- SCARA5 (scavenger receptor class A member 5)
- SERPINH1 (serpin family H member 1)
- SF3B5 (splicing factor 3b subunit 5)
- SNF8 (SNF8 subunit of ESCRT-II)
- SNX21 (sorting nexin family member 21)
- STX4 (syntaxin 4)
- STX8 (syntaxin 8)
- TEX29 (testis expressed 29)
- TIMM22 (translocase of inner mitochondrial membrane 22)
- TMSB10 (thymosin beta 10)
- TNXB (tenascin XB)
- TREX2 (three prime repair exonuclease 2)
- TSR3 (TSR3 ribosome maturation factor)
- TUBB6 (tubulin beta 6 class V)
- TWF2 (twinfilin actin binding protein 2)
- TWIST2 (twist family bHLH transcription factor 2)
- UBXN11 (UBX domain protein 11)
- VKORC1 (vitamin K epoxide reductase complex subunit 1)
- ZNF668 (zinc finger protein 668)
